Set: TG(18:3(9Z,12Z,15Z)/22:1(13Z)/18:3(9Z,12Z,15Z))
Species: Homo sapiens
Database: Harmonizome dataset HMDB Metabolites of Enzymes
Link: http://www.hmdb.ca/metabolites/HMDB55239
Set type: metabolite
Association: protein-metabolite associations by manual literature curation
Measurement: association by literature curation

Genes (34):
MOGAT1 PNLIP CPT2 CETP APOA5 MGLL CEL PNLIPRP1 PNPLA3 CD36 MOGAT2 PNLIPRP2 PLB1 PNPLA4 CPT1B SLC27A1 LIPG DGAT2 APOA4 LIPC MOGAT3 APOA1 APOC3 CPT1A MTTP
LIPE DGAT1 APOB CES1 LPL P4HB APOE LIPA LIPF
